Set: MP_INCREASED_BONE_MINERAL_DENSITY_OF_VERTEBRAE
Species: Mus musculus
Database: MSigDB 2026.2.Mm, Mammalian Phenotype Ontology
Description: elevation in the quantitative measurement value of mineral content of bone in any of the bony segments of the spinal column
Exact source: MP:0021187

Members (9):
- Spp1 (secreted phosphoprotein 1)
- Tm4sf19 (transmembrane 4 L six family member 19)
- Lgals3 (lectin, galactose binding, soluble 3)
- Apoe (apolipoprotein E)
- Khdrbs1 (KH domain containing, RNA binding, signal transduction associated 1)
- Sost (sclerostin)
- Tyrobp (TYRO protein tyrosine kinase binding protein)
- Rab33b (RAB33B, member RAS oncogene family)
- Pyy (peptide YY)
